RNA methyltransferase activity
Homo sapiens, Harmonizome dataset GO Molecular Function Annotations 2025

Catalysis of the transfer of a methyl group from a donor to a nucleoside residue in an RNA molecule. (Gene Ontology, GO_0008173)

Link: http://amigo.geneontology.org/amigo/term/GO:0008173
Set type: molecular function
Association: gene-molecular function associations from curated gene annotations
Measurement: association by literature curation

Genes (21):
- FTSJ1 (FtsJ RNA 2'-O-methyltransferase 1)
- METTL4 (methyltransferase 4, N6-adenosine)
- METTL3 (methyltransferase 3, N6-adenosine-methyltransferase complex catalytic subunit)
- HENMT1 (HEN methyltransferase 1)
- FBLL1 (fibrillarin like rRNA 2'-O-methyltransferase 1)
- TYW3 (tRNA-yW synthesizing protein 3 homolog)
- FBL (fibrillarin rRNA 2'-O-methyltransferase)
- BCDIN3D (BCDIN3 domain containing RNA methyltransferase)
- TRDMT1 (tRNA aspartic acid methyltransferase 1)
- TYW2 (tRNA wybutosine-synthesizing protein 2)
- METTL8 (methyltransferase 8, tRNA N3-cytidine)
- TRMT5 (tRNA methyltransferase 5)
- TMT1A (thiol methyltransferase 1A)
- TRMT13 (tRNA methyltransferase 13)
- LIN9 (lin-9 DREAM MuvB core complex component)
- THUMPD2 (THUMP domain 2 tRNA and snRNA guanosine methyltransferase)
- FTSJ3 (FtsJ RNA 2'-O-methyltransferase 3)
- LCMT2 (leucine carboxyl methyltransferase 2)
- NSUN4 (NOP2/Sun RNA methyltransferase 4)
- TRMT9B (tRNA methyltransferase 9B (putative))
- MEPCE (methylphosphate capping enzyme)
